# Striated muscle contraction pathway

Organism: Homo sapiens
Source: Harmonizome dataset WikiPathways Pathways 2024
Set type: pathway
Association: protein-pathway associations from curated pathways
Measurement: association by literature curation

Genes (38):
- TPM1 (tropomyosin 1)
- TTN (titin)
- MYL9 (myosin light chain 9)
- NEB (nebulin)
- MYBPC1 (myosin binding protein C1)
- DES (desmin)
- TNNI3 (troponin I3, cardiac type)
- MYH6 (myosin heavy chain 6)
- MYL2 (myosin light chain 2)
- MYH3 (myosin heavy chain 3)
- ACTA2 (actin alpha 2, smooth muscle)
- TPM4 (tropomyosin 4)
- ACTN4 (actinin alpha 4)
- MYBPC3 (myosin binding protein C3)
- ACTC1 (actin alpha cardiac muscle 1)
- MYL1 (myosin light chain 1)
- TNNC1 (troponin C1, slow skeletal and cardiac type)
- TMOD1 (tropomodulin 1)
- ACTN3 (actinin alpha 3)
- TNNC2 (troponin C2, fast skeletal type)
- TPM2 (tropomyosin 2)
- MYL3 (myosin light chain 3)
- TNNT1 (troponin T1, slow skeletal type)
- ACTG1 (actin gamma 1)
- MYBPC2 (myosin binding protein C2)
- TPM3 (tropomyosin 3)
- MYL4 (myosin light chain 4)
- ACTA1 (actin alpha 1, skeletal muscle)
- VIM (vimentin)
- TNNT3 (troponin T3, fast skeletal type)
- MYH8 (myosin heavy chain 8)
- MYOM1 (myomesin 1)
- TNNI1 (troponin I1, slow skeletal type)
- TCAP (titin-cap)
- DMD (dystrophin)
- ACTN2 (actinin alpha 2)
- TNNI2 (troponin I2, fast skeletal type)
- TNNT2 (troponin T2, cardiac type)

Link: https://www.wikipathways.org/pathways/WP383.html
